Relations of Homo sapiens CLEC7A in curated interaction databases, through Pathway Commons

CLEC7A interacts with ADAM33 (IntAct/BioGRID) [PMID 25416956, 32296183]; AIP (BioGRID) [PMID 21988832]; ARL13B (IntAct/BioGRID) [PMID 32296183]; ASGR2 (IntAct/BioGRID) [PMID 32296183]; BNIP3 (IntAct/BioGRID) [PMID 25416956, 32296183]; BNIP3L (IntAct/BioGRID) [PMID 21516116, 25416956, 32296183]; C14orf180 (IntAct/BioGRID) [PMID 32296183]; CALM1 (BioGRID) [PMID 25416956]; CALM2 (BioGRID) [PMID 25416956]; CALM3 (BioGRID) [PMID 25416956]; CD53 (IntAct/BioGRID) [PMID 32296183]; CD74 (IntAct/BioGRID) [PMID 32296183]; CFTR (IntAct) [PMID 35156780]; CTXN3 (IntAct/BioGRID) [PMID 32296183]; CXCL9 (IntAct/BioGRID) [PMID 32296183]; FAM3A (IntAct/BioGRID) [PMID 25416956]; FCGR1A (IntAct/BioGRID) [PMID 32296183]; FCGR2B (DIP) [PMID 24072822]; FNDC9 (IntAct/BioGRID) [PMID 32296183]; GJB1 (IntAct/BioGRID) [PMID 32296183]; HNRNPC (IntAct/BioGRID) [PMID 30021884]; HSPD1 (BioGRID) [PMID 21988832]; IFNGR2 (IntAct/BioGRID) [PMID 32296183]; IL1RL1 (IntAct/BioGRID) [PMID 25416956]; JAGN1 (IntAct/BioGRID) [PMID 25416956].
CLEC7A interacts with KLRC1 (IntAct/BioGRID) [PMID 32296183]; KTN1 (IntAct/BioGRID) [PMID 25416956]; LGALS3 (IntAct/DIP) [PMID 24072822]; MTIF3 (IntAct/BioGRID) [PMID 32296183]; NEMP1 (IntAct/BioGRID) [PMID 32296183]; NINJ2 (IntAct/BioGRID) [PMID 25416956]; NSG2 (IntAct/BioGRID) [PMID 32296183]; OCLN (IntAct/BioGRID) [PMID 25416956]; OLFM4 (IntAct/BioGRID) [PMID 32296183]; OPRM1 (IntAct/BioGRID) [PMID 32296183]; PTTG1IP (IntAct/BioGRID) [PMID 25416956, 32296183]; RANBP9 (BioGRID) [PMID 21988832]; RHOU (BioGRID) [PMID 26598620]; SAR1A (IntAct/BioGRID) [PMID 32296183]; SEC22A (IntAct/BioGRID) [PMID 32296183]; SGCB (IntAct/BioGRID) [PMID 32296183]; SMIM3 (IntAct/BioGRID) [PMID 25416956, 32296183]; SOCS1 (BioGRID) [PMID 21899704, 29991678]; SPINT1 (IntAct/BioGRID) [PMID 32296183]; SUSD3 (IntAct/BioGRID) [PMID 32296183]; SYK (BioGRID) [PMID 34362877]; SYNE4 (IntAct/BioGRID) [PMID 21516116, 25416956]; TEX29 (IntAct/BioGRID) [PMID 32296183]; TLCD4 (IntAct/BioGRID) [PMID 32296183]; TLR2 (BioGRID) [PMID 21899704].
CLEC7A interacts with TMEM79 (IntAct/BioGRID) [PMID 25416956, 31515488, 32296183]; TMPRSS2 (IntAct/BioGRID) [PMID 32296183]; TMPRSS4 (IntAct/BioGRID) [PMID 25416956]; UPK2 (IntAct/BioGRID) [PMID 32296183]; VSIR (IntAct/BioGRID) [PMID 32296183]; ZFPL1 (IntAct/BioGRID) [PMID 32296183].